Organism: Homo sapiens
Source: Harmonizome dataset HMDB Metabolites of Enzymes
Set type: metabolite
Association: protein-metabolite associations by manual literature curation
Measurement: association by literature curation

Genes (34):
DGAT2, LIPC, APOA5, PNLIPRP1, MOGAT1, LIPF, LIPG, PLB1, CPT1A, CEL, APOC3, MTTP, PNLIP, APOA4, CETP, SLC27A1, MGLL, CPT2, MOGAT2, LIPE, CES1, P4HB, PNPLA4, CPT1B, APOE,
PNPLA3, LIPA, PNLIPRP2, DGAT1, APOA1, LPL, APOB, CD36, MOGAT3

Set: TG(22:4(7Z,10Z,13Z,16Z)/22:4(7Z,10Z,13Z,16Z)/22:6(4Z,7Z,10Z,13Z,16Z,19Z))
Link: http://www.hmdb.ca/metabolites/HMDB54836
